# ZNF281 (zinc finger protein 281)

Organism: Homo sapiens
Source: ChEA3 tissue library, lymphatic
Content: genes co-expressed with the factor in samples of this tissue

Co-expressed genes (300):
ZBED6, CPSF2, PDE12, RAD51B, CEP97, TYW5, XIAP, SRFBP1, CYP20A1, RP11-449H3.3, GDAP2, CNOT4, USP37, KDM5B, INIP, SBNO1, SMC3, ARID4B, CEP135, TRIM59, KIF2A, RBL1, MEIOC, SRPK1, TMEM41B,
BCOR, PDS5B, PPP5D1P, KDM5A, THOC2, LRRC57, NHLRC2, PTBP3, NSD1, ZNF669, RSBN1, PHF3, ADAM17, SANBR, PPHLN1, PBRM1, ALG11, LIN54, SENP1, PUS10, ARID2, PHLPP1, ARMC8, SLX4IP, OLA1P3,
NPAT, AQR, ZNF674, RNMT, ZNF568, CDKL1, PSMD10P2, ZKSCAN3, MSH6, MTRFR, ZNF492, KAT7, PCDHA10, RO60, RP11-454F8.2, SLC35D4, SLC60A2, DUSP11, CRPPA, SKA1, GALR1, FFAR4, L2HGDH, BLOC1S5, MED13,
SHOC2, RP11-307A17.2, FBXL20, F2RL2, ZNF430, CASP2, RAD54L2, BAG4, ZNF713, SPRTN, NCBP1, ATAD2B, C2orf68, NIPBL, VCPIP1, XRN1, JARID2, NUP153, ZNF660, PDE6A, RAB3IP, PCDHA4, CRLF3, CNOT1, HDIP1,
INVS, ZNF776, ZNF292, ZNF207, MRPS17P1, CSTF3, MMS22L, DDI2, TMED8, ZNF708, TMEM68, FBXL2, TTI1, RP11-157K17.5, TVP23C, ZBTB33, ASCC3, ZMYM5, ZNF148, ZNF407, CEP350, WAPL, SLC28A2, RP11-333E13.4, PAK2,
NDE1P2, TGS1, ZNF770, VMA21, AC016712.1, ZNF121, MGA, RHBG, N4BP2, AL353898.1, KMT2C, CHAF1B, ZNF141, ZNF619, RAD1, RBBP5, ZNF100, RIPPLY3, ZNF451, ZNF826P, OR7E162P, ABHD18, TMEM170A, FABP2, ZSCAN25,
ASH1L, EFCAB5, CFAP107, G3BP1, SINHCAF, STPG1, UNC13C, TCEANC2, PHIP, COMMD2, ZNF66, BEND2, LIG3, NUP58, DDX52, GPATCH2, MRPS30, MS4A10, ZBTB8B, PRR14L, NOS1, SNX27, KCNRG, EXOG, CNOT9,
LINC02210, IZUMO1, GMEB1, HINFP, PROSER3, AGO3, TRIP11, PARD6B, PIK3C3, CTD-2542C24.2, RAD51D, RP13-93L13.2, RPS6P20, PXMP4, ZNF253, MTF2, ALMS1, RP11-382D8.5, GATC, MSH2, SHPRH, AP3M1, CBX5, CFAP97D1, ZNF714,
PCDHA9, TRIP12, BRCA2, TPR, METTL2A, RP11-271C24.3, CLLU1, FIP1L1, IRAK1BP1, ARFGEF1, RIF1, FYTTD1, RBM28, EMSY, TUT7, CFAP74, CRIPTO3, GMPS, CRNKL1, AP5S1, XPNPEP3, ZNF782, ZNF506, PGBD4, RP11-455G16.1,
SEC14L5, C9orf85, FIRRM, KIF20B, CRYBB2P1, LYRM7, ZNF217, KLHL24, ECT2, RPS6KB1, ZNF264, PRPF40A, ADAMTSL3, RPAP3, USF3, SF3B3, RPS2P45, RP11-809N15.3, ZNF644, RP3-499B10.3, FOXL2NB, ZNF426, ZBTB8A, ZNF460, SLC30A2,
NCMAP, SLC5A3, SPC25, RP11-229P13.2, REV3L, ZNF268, POLR2D, CDH8, FBXO22, CYP27C1, RC3H1, MGAT4C, KMT2E, BCAS3, EXOSC3, PCDHB1, RP11-176H8.1, CDC73, ZNF8, QTRT2, MARCKSL1P2, VWA5B1, RP11-124L9.1, ZNF382, PRKDC,
AL365202.1, ARSK, RP11-111M22.2, FLJ42102, VPS35L, VTI1A, ZNF551, ARID4A, UBXN2A, ZNF620, RP11-730A19.5, RP5-1000K24.2, OR7E94P, SUV39H2, POMK, AKAP9, LRRC19, RP11-16E23.4, LINC02898, RFWD3, C2CD3, HASPIN, VPS4B, SP3, ATAD5
